Relations of Homo sapiens DONSON in MSigDB transcription factor motif sets, through Pathway Commons

DONSON has its expression controlled by HMGA1; TCF3.